transcription factor TFIIIC complex
Xenopus tropicalis, Gene Ontology annotations

A heterotrimeric transcription factor complex that is involved in regulating transcription from RNA polymerase III (Pol III) promoters. TFIIIC contains three conserved subunits that associate with the proximal Pol III promoter element, and additional subunits that associate with sequence elements downstream of the promoter and are more diverged among species. It also functions as a boundary element to partition genome content into distinct domains outside Pol III promoter regions.

Identifier: GO:0000127
Parent terms: is a RNA polymerase III transcription regulator complex
Aspect: cellular component
Evidence codes: IBA biological aspect of ancestor; IEA electronic annotation

Genes annotated directly (6):
- gtf3c5 (general transcription factor IIIC subunit 5): part of, IEA; IBA
- gtf3c2 (general transcription factor IIIC subunit 2): part of, IBA
- gtf3c6 (general transcription factor IIIC subunit 6): part of, IBA
- gtf3c1 (general transcription factor IIIC subunit 1): part of, IEA; IBA
- gtf3c4 (general transcription factor IIIC subunit 4): part of, IEA; IBA
- gtf3c3 (general transcription factor IIIC subunit 3): part of, IBA
